# Modsmc, Heart

Organism: Mus musculus
Source: singleCellBase
Tissue: Heart

Markers, PMID 32698686 (6):
Eln, Fn1, Igfbp2, Mgp, Nupr1, Tnfrsf11b

Papers: Single-Cell Transcriptomic Profiling of Vascular Smooth Muscle Cell Phenotype Modulation in Marfan Syndrome Aortic Aneurysm
